Disease: distal arthrogryposis type 11
Species: Rattus norvegicus
Database: Rat Genome Database disease ontology annotations
Description: A distal arthrogryposis characterized by camptodactyly and that has material basis in heterozygous mutation in the MET gene on chromosome 7q31.2.
Identifier: DOID:0061364
Synonyms: DA11
Parent terms: is a distal arthrogryposis; is a autosomal dominant disease
Evidence codes: ISO sequence orthology

Genes annotated directly (1):
- Met (MET proto-oncogene, receptor tyrosine kinase): ISO from ClinVar PMID:10327054 | susceptibility, ISO from OMIM
